Organism: Rattus norvegicus
Source: Rat Genome Database, Mammalian Phenotype annotations

Genes whose perturbation gives this phenotype (3):
- Csf1r (colony stimulating factor 1 receptor): PMID:30249809
- Cyp27b1 (cytochrome P450, family 27, subfamily b, polypeptide 1): PMID:32231239
- Vdr (vitamin D receptor): PMID:32231239

Phenotype: decreased circulating calcium level
subnormal concentrations of calcium ions in the circulating blood
Identifier: MP:0000195
Synonyms: decreased circulating calcium; hypocalcaemia; hypocalcemia; reduced circulating calcium level
Parent terms: is a abnormal circulating calcium level; is a decreased calcium level; is a decreased circulating mineral level
